GO term: protein co-translational transfer of dolichol-linked oligosaccharide
Species: Sus scrofa
Database: Gene Ontology annotations
Description: A N-linked protein glycosylation process in which the preassembled dolichol-linked oligosaccharide precursor is transfered post-translationally to an asparagine residue within the motif Asn-X-Ser/Thr of the target protein. This is mediated by the OSTA complex.
Identifier: GO:0180058
Synonyms: protein cotranslational transfer of dolichol-linked oligosaccharide; protein N-linked glycosylation via asparagine, co-translational; protein N-linked glycosylation via asparagine, cotranslational
Parent terms: is a glycoprotein biosynthetic process; part of protein N-linked glycosylation
Aspect: biological process
Evidence codes: IEA electronic annotation

Genes annotated directly (2):
- STT3A (STT3 oligosaccharyltransferase complex catalytic subunit A): involved in, IEA
- STT3B (STT3 oligosaccharyltransferase complex catalytic subunit B): involved in, IEA
